PMC4471824-mmc4.xlsx-Up-Downregulated Genes-Unnamed 3
Homo sapiens, Enrichr library Rummagene signatures

Study: PMC4471824
Set type: gene sets mined from supplementary tables of open-access papers
Resource: https://rummagene.com/

Labelled up (38):
- HPD (4-hydroxyphenylpyruvate dioxygenase)
- TMTC1 (transmembrane O-mannosyltransferase targeting cadherins 1)
- OGN (osteoglycin)
- PLAC8 (placenta associated 8)
- NPPB (natriuretic peptide B)
- MYRF (myelin regulatory factor)
- FABP7 (fatty acid binding protein 7)
- ANGPT1 (angiopoietin 1)
- PTPRC (protein tyrosine phosphatase receptor type C)
- SLITRK6 (SLIT and NTRK like family member 6)
- MYOCD (myocardin)
- GPM6A (glycoprotein M6A)
- SLN (sarcolipin)
- NRK (Nik related kinase)
- TMC8 (transmembrane channel like 8)
- CAMK2B (calcium/calmodulin dependent protein kinase II beta)
- TNMD (tenomodulin)
- RBP2 (retinol binding protein 2)
- EMP1 (epithelial membrane protein 1)
- BRI3BP (BRI3 binding protein)
- GREM1 (gremlin 1, DAN family BMP antagonist)
- MECOM (MDS1 and EVI1 complex locus)
- ZNF521 (zinc finger protein 521)
- CGA (glycoprotein hormones, alpha polypeptide)
- ITIH1 (inter-alpha-trypsin inhibitor heavy chain 1)
- PAX5 (paired box 5)
- ST18 (ST18 C2H2C-type zinc finger transcription factor)
- FOXF2 (forkhead box F2)
- WIF1 (Wnt inhibitory factor 1)
- SLC44A5 (solute carrier family 44 member 5)
- GPX3 (glutathione peroxidase 3)
- DEPDC7 (DEP domain containing 7)
- MAP2 (microtubule associated protein 2)
- INMT (indolethylamine N-methyltransferase)
- JPT1 (Jupiter microtubule associated homolog 1)
- TMEM52B (transmembrane protein 52B)
- ACTA1 (actin alpha 1, skeletal muscle)
- CLGN (calmegin)
